sialic acid transport
Rattus norvegicus, Gene Ontology annotations

The directed movement of sialic acid into, out of or within a cell, or between cells, by means of some agent such as a transporter or pore.

Identifier: GO:0015739
Parent terms: is a carboxylic acid transport
Aspect: biological process
Evidence codes: IBA biological aspect of ancestor; IDA direct assay; ISO sequence orthology

Genes annotated directly (1):
- Slc17a5 (solute carrier family 17 member 5): acts upstream of or within, ISO | involved in, IDA PMID:15516337; IBA
